Organism: Homo sapiens
Source: Probes & Drugs

Targets (26):
- ALDH1A1 (aldehyde dehydrogenase 1 family member A1): biochemical pActivity 5.65
- ALOX12 (arachidonate 12-lipoxygenase, 12S type): biochemical pActivity 4.8
- ALOX15 (arachidonate 15-lipoxygenase): biochemical pActivity 5.6
- BLM (BLM RecQ like helicase): biochemical pActivity 4.85
- CASP1 (caspase 1): biochemical pActivity 4.5
- CASP7 (caspase 7): biochemical pActivity 4.6
- EPHA4 (EPH receptor A4): biochemical pActivity 4.67
- FBXO3 (F-box protein 3): biochemical pActivity 5.6
- FFP: biochemical pActivity 5.0
- GAA (alpha glucosidase): biochemical pActivity 4.5
- HPGD (15-hydroxyprostaglandin dehydrogenase): biochemical pActivity 4.8
- HSD17B10 (hydroxysteroid 17-beta dehydrogenase 10): biochemical pActivity 5.0
- HTT (huntingtin): biochemical pActivity 4.45
- KDM4E (lysine demethylase 4E): biochemical pActivity 5.55
- KMT2A (lysine methyltransferase 2A): biochemical pActivity 4.6
- MAPK1 (mitogen-activated protein kinase 1): biochemical pActivity 4.4
- MAPT (microtubule associated protein tau): biochemical pActivity 5.3
- MCL1 (MCL1 apoptosis regulator, BCL2 family member): biochemical pActivity 5.25
- MEN1 (menin 1): biochemical pActivity 4.6
- NPSR1 (neuropeptide S receptor 1): biochemical pActivity 5.4
- POLB (DNA polymerase beta): biochemical pActivity 4.55
- PTPN11 (protein tyrosine phosphatase non-receptor type 11): biochemical pActivity 6.0
- PTPN7 (protein tyrosine phosphatase non-receptor type 7): biochemical pActivity 5.13
- RECQL (RecQ like helicase): biochemical pActivity 4.5
- TGR: biochemical pActivity 5.8
- THRB (thyroid hormone receptor beta): biochemical pActivity 5.2

Compound: WAY-601793
